Organism: Homo sapiens
Source: Enrichr library PhenGenI Association 2021
Set type: genes mapped to variants associated with a trait
Resource: https://www.ncbi.nlm.nih.gov/gap/phegeni

Genes (447):
AAK1, ABO, ACMSD, ACTN1-DT, ACTR6P1, ADAM20P3, ADAMTS16, ADAMTSL1, ADORA3, AKAP13, ALG3P1, ALPG, ANXA1, AOAH-IT1, AP1M1, ARF2P, ARF4P5, ASS1P14, ASS1P9, ATF6, AXIN1, B3GALT2, BANK1, BCKDK, BORCS7,
BORCS7-ASMT, BRINP1, BST1, BTNL2, C11orf71, C1QTNF6, C9, CA8, CASC15, CAST, CCDC34P1, CCDC62, CCDC82, CCNY, CCT5-2P, CDC14C, CDCA7L, CDCP2, CDH8, CDK17, CEBPB, CENPC, CEP152, CERS6, CFAP20DC-AS1,
CFAP54, CGRRF1, CHIAP1, CHIAP2, CLRN3, CNKSR3, CNOT6, CNTN1, CNTNAP2, COL13A1, COL22A1, COL2A1, COL3A1, COL4A1, COL5A2, COLGALT2, COX6CP2, CRACR2A, CREM, CRHBP, CRHR1, CSF1, CSMD1, CSTL1, CTC1,
CTIF, CTNNA3, CTSB, CUL2, CYB5R5, CYCSP42, CYMP, CYP17A1, CYP17A1-AS1, CYP51A1P1, CYRIA, DAW1, DCDC2C, DCUN1D1, DDRGK1, DGCR5, DGKQ, DHFRP2, DIAPH3, DIPK1A, DIRC1, DIS3L2P1, DISC1FP1, DLG2, DNAJC1,
DPPA5, DRC8, DSG3, EIF2AP4, EIF4A1P12, EPS8L3, ERCC6L2-AS1, ERMP1, ETV6, EVX2, EXD2, EXT1, FAM194C, FAM47E, FAM47E-STBD1, FBN1, FBXO15, FBXO3, FDFT1, FGF10-AS1, FGF12, FGF20, FGFR3P1, FHIT, FLJ41941,
FOSL2, FRG2EP, FRMD4A, FRMPD4, FTH1P2, GABBR2, GABRG3, GAK, GALNT16, GCH1, GFPT2, GIMD1, GPNMB, GPR156, GPRIN3, GXYLT1, HACE1, HAUS1P2, HLA-DQA1, HLA-DQB1, HLA-DRA, HLA-DRB1, HMGN2P18, HNRNPU, HSP90AA4P,
HSPD1P19, HSPD1P22, HTR2A, HTR2A-AS1, HYCC1, HYI, IGSF11, IGSF5, IGSF9B, IL2RB, IL36R, INO80C, INPP5F, INS-IGF2, ISCA1P2, ISM1-AS1, ITGA8, ITGAL, ITSN2, KANSL1, KBTBD11, KCNA10, KCNIP4, KCNK9, KCNN3,
KIF2A, KIFBP, KLF17P1, KLF2, KLHDC1, KLHL7-DT, KRTCAP2, LAMP1, LAMP3, LDLRAD4, LEKR1, LHFPL2, LINC00378, LINC00616, LINC00632, LINC00693, LINC00896, LINC00898, LINC00923, LINC00939, LINC01012, LINC01160, LINC01247, LINC01262, LINC01277,
LINC02210, LINC02898, LINC03042, LMNB1, LMO2, LMOD1, LNPK, LOC100287944, LOC101927432, LOC101927536, LOC101928208, LOC101928306, LOC101928842, LOC102723370, LOC102724087, LOC145783, LOC146513, LOC388882, LOC401478, LOC440040, LRRK2, LTBP1, LYAR, LYPLA1P2, LZTS3,
MACROD2, MAF, MAP2K6, MAP3K1, MAPK6P2, MAPKAPK5P1, MAPRE1P1, MAPRE2, MAPT, MAPT-AS1, MARCHF3, MCCC1, MCHR2, MDGA2, MGAT5, MINAR1, MIR147A, MIR3169, MIR3611, MIR3924, MIR4432, MIR4532, MIR4781, MIR548AV, MIR5580,
MIR5702, MIR6130, MIR663A, MIR7515, MMRN1, MRPL49P2, MRPL50P1, MRPS30, MRPS35P3, MRPS36P2, MTCO3P1, MTND1P24, MX2, NCOR1P2, NDUFAF2, NDUFS4, NEGR1, NELL1, NIPA2P5, NNMT, NPM1P10, NPM1P18, NPY5R, NSF, NUCKS1,
NXT1, NYAP2, OCA2, ODAPH, OR5AZ1P, OR5BD1P, OR7E28P, OR7E90P, OR9G1, OR9G3P, OTOG, PAICSP3, PAK1, PARP4, PAX3, PAX7, PCDH18, PEX26, PHACTR2, PHF5AP5, PIP4P2, PKDCC, PLCB4, PLEKHM1, PLXNC1,
PMVK, POU6F2, PPEF1, PPIAP7, PRDM13, PRDM15, PRDM2, PRDX2P2, PRICKLE1, PRRG4, PRSS53, PSPC1P2, PTMAP8, PTPRF, PTPRR, QSER1, RAB25, RAB29, RAD1P1, RAD23BP3, RAI1, RAPGEF5, RBFOX3, RBMS3-AS2, RGS2,
RIC1, RIT2, RNA5SP326, RNA5SP397, RNA5SP431, RNA5SP478, RNA5SP94, RNF114, RNF5P1, RNU7-88P, RNY4P22, RORB, RPH3AL, RPL21P36, RPL23AP22, RPL23AP28, RPL26P19, RPL26P3, RPL30P13, RPL35AP12, RPL36AP23, RPL7AP67, RPL7P59, RPL9P21, RPS17P6,
RPS19P6, RPS20P25, RPS23P3, RPS27P21, RPS29P1, RPS2P34, RPS3AP46, RPS3P6, RPS6P12, RPSAP19, RREB1, RUFY3, SAMD12, SAMD4A, SCN2A, SCNN1A, SEMA5A, SEMA6D, SFRP1, SGCZ, SH3GL2, SIPA1L2, SLC17A6, SLC2A13, SLC41A1,
SLC50A1, SNCA, SNRPGP4, SNRPGP7, SNX10, SOX3, SPATA19, SPATA8, SPHKAP, SPPL2B, SPPL2C, SREBF1, SRRM1P2, SS18L2P1, SSC4D, ST13P2, ST13P20, STAP1, STYXL2, SUN3, SURF6, SYT10, SYT17, TAS1R2, TASP1,
TBC1D22A-AS1, TCEAL2, TCF12, TCIM, TFPI, TGFBR2, THRB, TIAL1, TIMM17A, TMC3, TMC3-AS1, TMEM108, TMEM128, TMEM132B, TMEM163, TMEM175, TMEM229B, TMPRSS6, TMPRSS9, TNPO2, TPM1, TPT1P9, TRAPPC2L, TRC-GCA5-1, TRIQK,
TRPS1, TYW1B, UBBP4, ULK2, UNC13B, UNC13C, USP36, VENTXP7, VPS13C, VPS41, VPS8, VWA5A, VWC2, WNT3, ZDHHC8, ZFYVE9P2, ZMAT4, ZNF101P2, ZNF385B, ZNF615, ZNF646, ZP3

Gene list: Parkinson Disease
